LTBP4 (Homo sapiens): relations recorded in curated interaction databases

LTBP4 interacts with APEX1 (BioGRID) [PMID 28986522]; ATN1 (IntAct/BioGRID/HPRD) [PMID 16713569]; ATXN7 (IntAct/BioGRID) [PMID 21078624]; BCL2L11 (IntAct) [PMID 17446270]; BRD3 (BioGRID) [PMID 31753913]; C9orf163 (BioGRID) [PMID 33961781]; CACNA1A (IntAct/BioGRID) [PMID 21078624]; CFC1 (BioGRID) [PMID 33961781]; CRKL (BioGRID) [PMID 18654987]; CRY1 (BioGRID) [PMID 21988832]; CST1 (BioGRID) [PMID 36369321]; CTDSP1 (IntAct/BioGRID) [PMID 21653829]; CUL3 (BioGRID) [PMID 35563538]; CUL9 (BioGRID) [PMID 31343991]; DNAJC10 (IntAct/BioGRID) [PMID 28514442, 33961781]; DYNLT1 (BioGRID) [PMID 28718761]; E4F1 (IntAct/BioGRID) [PMID 28514442, 33961781]; FBLN1 (BioGRID) [PMID 21988832]; FBLN5 (BioGRID) [PMID 33961781]; FBN1 (IntAct) [PMID 12429738]; FBXO2 (BioGRID) [PMID 33961781]; FBXO6 (BioGRID) [PMID 22268729, 33961781]; FOXD4L6 (BioGRID) [PMID 33961781]; FRAT1 (BioGRID) [PMID 21988832]; GFI1B (IntAct/BioGRID/HPRD) [PMID 16713569].
LTBP4 interacts with HOXA1 (IntAct/BioGRID) [PMID 21653829]; HRG (BioGRID) [PMID 33961781]; IGHG1 (IntAct) [PMID 15174051]; ITSN2 (BioGRID) [PMID 22558309]; LDLRAD1 (BioGRID) [PMID 33961781]; LTBP2 (BioGRID) [PMID 33961781]; MBD1 (IntAct/BioGRID) [PMID 21653829]; MFAP5 (BioGRID) [PMID 33961781]; MZF1 (BioGRID) [PMID 33961781]; NELL1 (IntAct/BioGRID) [PMID 28514442, 33961781]; NELL2 (IntAct/BioGRID) [PMID 28514442, 33961781]; NIN (BioGRID) [PMID 28718761]; NLRP3 (IntAct/BioGRID) [PMID 26496610]; NOTCH2 (BioGRID) [PMID 33961781]; NTN5 (BioGRID) [PMID 33961781]; NUFIP2 (IntAct/BioGRID) [PMID 21653829]; ODAPH (IntAct/BioGRID) [PMID 28514442, 33961781]; OIT3 (BioGRID) [PMID 33961781]; PRG2 (BioGRID) [PMID 33961781]; RAC1 (BioGRID) [PMID 21988832]; RPL10 (BioGRID) [PMID 33961781]; SHANK3 (IntAct/BioGRID) [PMID 21653829]; SLC39A7 (BioGRID) [PMID 33961781]; TGFB1 (HPRD) [PMID 9660815]; TNIP2 (BioGRID) [PMID 27609421].
LTBP4 interacts with TOP3B (BioGRID) [PMID 35748872]; TRIB3 (BioGRID) [PMID 18276110]; TRIM66 (BioGRID) [PMID 31753913]; VWCE (IntAct/BioGRID) [PMID 28514442, 33961781]; ZFP41 (IntAct/BioGRID) [PMID 26186194, 28514442, 33961781]; ZNF169 (IntAct/BioGRID) [PMID 28514442, 33961781]; ZNF263 (IntAct/BioGRID) [PMID 28514442, 33961781]; ZNF324B (IntAct/BioGRID) [PMID 28514442, 33961781]; ZNF331 (IntAct/BioGRID) [PMID 28514442, 33961781]; ZNF408 (IntAct/BioGRID) [PMID 28514442, 33961781]; ZNF517 (IntAct/BioGRID) [PMID 28514442, 33961781]; ZNF550 (IntAct/BioGRID) [PMID 28514442, 33961781]; ZNF563 (IntAct/BioGRID) [PMID 28514442, 33961781]; ZNF574 (IntAct/BioGRID) [PMID 28514442, 33961781]; ZNF669 (IntAct/BioGRID) [PMID 28514442, 33961781]; ZNF707 (IntAct/BioGRID) [PMID 26186194, 28514442, 33961781]; ZNF74 (BioGRID) [PMID 33961781]; ZNF764 (BioGRID) [PMID 33961781]; ZNF8 (BioGRID) [PMID 33961781].